Organism: Mus musculus
Source: Mouse Genome Informatics, Mammalian Phenotype annotations of single-gene genotypes

Genes whose perturbation gives this phenotype (1):
- Baiap2 (brain-specific angiogenesis inhibitor 1-associated protein 2): Baiap2<Gt(XG757)Byg>/Baiap2<Gt(XG757)Byg> PMID:28067313

Phenotype: detached endocardium
partial or complete dissociation of the endocardium from the myocardial layer
Identifier: MP:0031591
Synonyms: detached endocardial lining; endocardial detachment; endocardial dissociation
Parent terms: is a abnormal endocardium morphology
